Organism: Xenopus tropicalis
Source: Gene Ontology annotations
Aspect: molecular function
Evidence codes: IBA biological aspect of ancestor

Genes annotated directly (1):
- ptgdr: enables, IBA

GO term: prostaglandin D receptor activity
Combining with prostaglandin D (PGD(2)) to initiate a change in cell activity.
Identifier: GO:0004956
Synonyms: PGD(2) receptor activity
Parent terms: is a prostaglandin receptor activity
